Gene set: Microangiopathy, Diabetic
Species: Homo sapiens
Database: Harmonizome dataset DisGeNET Gene-Disease Associations
Description: disease cluster belonging to disease group other (Genetic Association Database)
Link: https://www.disgenet.org/browser/0/1/0/C0025945
Set type: disease
Association: gene-disease associations curated from genetic association studies
Measurement: genetic association by data aggregation from genome-wide association and other genetic association studies

Genes (28):
- ACE (angiotensin I converting enzyme)
- ADCY3 (adenylate cyclase 3)
- ADCY8 (adenylate cyclase 8)
- AGER (advanced glycosylation end-product specific receptor)
- AGTR1 (angiotensin II receptor type 1)
- AKR1B1 (aldo-keto reductase family 1 member B)
- ALB (albumin)
- ASS1 (argininosuccinate synthase 1)
- ATP6AP2 (ATPase H+ transporting accessory protein 2)
- CASP3 (caspase 3)
- CREM (cAMP responsive element modulator)
- CRH (corticotropin releasing hormone)
- EDN1 (endothelin 1)
- FASLG (Fas ligand)
- GRN (granulin precursor)
- HMOX1 (heme oxygenase 1)
- HP (haptoglobin)
- IGF1 (insulin like growth factor 1)
- MOK (MOK protein kinase)
- MTHFR (methylenetetrahydrofolate reductase)
- NOS3 (nitric oxide synthase 3)
- PON1 (paraoxonase 1)
- RARRES2 (retinoic acid receptor responder 2)
- RELA (RELA proto-oncogene, NF-kB subunit)
- SERPINF1 (serpin family F member 1)
- THBS1 (thrombospondin 1)
- THBS2 (thrombospondin 2)
- TLR2 (toll like receptor 2)
